# vertebral anomalies and variable endocrine and T-cell dysfunction

Organism: Xenopus laevis
Source: Alliance of Genome Resources disease annotations
Evidence codes: IEA electronic annotation

A syndrome that has material basis in heterozygous mutation in the TBX2 gene on chromosome 17q23 and is characterized by craniofacial dysmorphisms, cardiac anomalies, skeletal malformations, immune deficiency, endocrine abnormalities and developmental impairments.

Associated genes (2):
- tbx2.L (T-box 2 L homeolog): implicated via orthology, IEA based on TBX2 (Hsa)
- tbx2.S (T-box 2 S homeolog): implicated via orthology, IEA based on TBX2 (Hsa)

Identifier: DOID:0070345
Synonyms: heterozygotes for TBX2 variants; VETD
Parent terms: is a autosomal dominant disease; is a syndrome; is a Multiple Abnormalities
